Organism: Homo sapiens
Source: Harmonizome dataset HPO Gene-Disease Associations
Set type: phenotype
Association: gene-phenotype associations by mapping disease genes to disease phenotypes
Measurement: association by data aggregation

Genes (19):
ACTN4 APOL1 CD2AP CLCN5 COQ6 G6PC1 INF2 ITGA3 MYO1E NPHS2 PAX2 PLCE1 PTPRO REN SCARB2 SLC37A4 SMARCAL1 TRPC6 WT1

Set: focal segmental glomerulosclerosis
A clinicopathological syndrome or diagnostic term for a type of glomerular injury that has multiple causes, primary or secondary. Clinical features include PROTEINURIA, reduced GLOMERULAR FILTRATION RATE, and EDEMA. Kidney biopsy initially indicates focal segmental glomerular consolidation (hyalinosis) or scarring which can progress to globally sclerotic glomeruli leading to eventual KIDNEY FAILURE. (Experimental Factor Ontology, EFO_0004236)
Link: http://compbio.charite.de/hpoweb/showterm?id=HP:0000097
